PMC3198893__F5
Homo sapiens, Harmonizome dataset PFOCR Pathway Figure Associations 2023

One of the networks of genes strongly induced in dendritic cells but less so, unchanged, or suppressed in macrophages (Pathway Figure Optical Character Recognition, )

Study: PMC3198893
Link: https://pfocr.wikipathways.org/figures/PMC3198893__F5.html
Set type: pathway

Genes (8):
- EWSR1 (EWS RNA binding protein 1)
- FSHR (follicle stimulating hormone receptor)
- PPM1J (protein phosphatase, Mg2+/Mn2+ dependent 1J)
- RNF4 (ring finger protein 4)
- TRAF2 (TNF receptor associated factor 2)
- MC2R (melanocortin 2 receptor)
- PPP1R10 (protein phosphatase 1 regulatory subunit 10)
- HNF4A (hepatocyte nuclear factor 4 alpha)
